Phenotype: presumptive telencephalon
Species: Danio rerio
Database: ZFIN single-gene phenotypes, by affected structure or process
Description: Embryonic structure that gives rise to the telencephalon.
Identifier: ZFA:0000571
Parent terms: is a anatomical entity; is a embryonic structure; part of neural keel
Aspect: zebrafish anatomy

Genes whose perturbation gives this phenotype (6):
- tpbg1b (trophoblast glycoprotein 1b): (decreased distribution) WT + MO1-tpbg1b ZDB-PUB-111129-1
- wnt8a (wingless-type MMTV integration site family, member 8a): (increased distribution) WT + MO1-wnt8a + MO2-wnt8a ZDB-PUB-111129-1
- ppm1g (protein phosphatase, Mg2+/Mn2+ dependent, 1G): (necrotic) WT + MO1-ppm1g ZDB-PUB-130708-39
- zdhhc16a (zDHHC palmitoyltransferase 16a): (aplastic/hypoplastic) AB + MO1-zdhhc16a ZDB-PUB-151216-3; (decreased distribution) AB + MO1-zdhhc16a ZDB-PUB-151216-3; (decreased amount) AB + MO1-zdhhc16a ZDB-PUB-151216-3
- nanog (nanog homeobox): (decreased amount) WT + MO1-nanog ZDB-PUB-200724-27
- axin1 (axin 1): (aplastic) axin1<tm13/tm13> ZDB-PUB-970210-16
